Disease: CHILD syndrome
Species: Homo sapiens
Database: Alliance of Genome Resources disease annotations
Description: A syndrome characterized by congenital hemidysplasia, ichythyosiform erythrodema, and limb defects that has material basis in heterozygous mutation in the NSDHL gene on chromosome Xq28.
Identifier: DOID:0111822
Synonyms: CHILD nevus; congenital hemidysplasia with ichthyosiform erythroderma and limb defects; congenital hemidysplasia with ichthyosiform nevus and limbs defects; unilateral ichthyosiform erythroderma, with ipsilateral malformations, especially absence deformity of limbs
Parent terms: is a autosomal recessive congenital ichthyosis; is a X-linked dominant disease; is a syndrome; is a Congenital Limb Deformities; is a Multiple Abnormalities
Evidence codes: IAGP association of genotype and phenotype

Associated genes (1):
- NSDHL (NAD(P) dependent 3-beta-hydroxysteroid dehydrogenase NSDHL): implicated, IAGP
